Organism: Canis lupus familiaris
Source: Gene Ontology annotations
Aspect: biological process
Evidence codes: IBA biological aspect of ancestor; IEA electronic annotation; ISA sequence alignment; ISS sequence or structural similarity

Genes annotated directly (4):
- KCNA2 (potassium voltage-gated channel subfamily A member 2): involved in, ISS
- CACNA1I (calcium voltage-gated channel subunit alpha1 I): involved in, IBA
- KCNMA1 (potassium calcium-activated channel subfamily M alpha 1): involved in, ISA PMID:8973172
- KCNMB1 (potassium calcium-activated channel subfamily M regulatory beta subunit 1): involved in, IBA

Genes annotated directly: involved in, IEA (10):
NPR2 ASIC5 MTOR SCN5A KCNA1 SCN8A MYH14 SCN11A SCN4A SCN10A

Genes annotated directly: involved in, IBA; IEA (6):
KCNMB4, KCNMB3, SCN1A, SCN3A, SCN9A, SCN2A

GO term: neuronal action potential
An action potential that occurs in a neuron.
Identifier: GO:0019228
Parent terms: is a action potential; part of transmission of nerve impulse
